Gene group: Solute carrier family 64 (SLC64, TMEM165)
Species: Homo sapiens
Database: HGNC gene groups
Description: References: PMID:35901096.
Identifier: HGNC group 2213
Parent terms: subgroup of Solute carrier families (SLC)

Members (1):
- TMEM165 (transmembrane protein 165)
